XANTHINE AMINE CONGENER
Homo sapiens, Probes & Drugs

Targets (15):
- ALDH1A1 (aldehyde dehydrogenase 1 family member A1): biochemical pActivity 4.55
- CYP3A4 (cytochrome P450 family 3 subfamily A member 4): biochemical pActivity 5.6
- PMP22 (peripheral myelin protein 22): biochemical pActivity 4.77
- MAPT (microtubule associated protein tau): biochemical pActivity 4.95
- CHRM1 (cholinergic receptor muscarinic 1): biochemical pActivity 4.78
- ADORA2A (adenosine A2a receptor): biochemical pActivity 7.31
- ALOX15 (arachidonate 15-lipoxygenase): biochemical pActivity 4.6
- ADORA1 (adenosine A1 receptor): antagonist; biochemical pActivity 7.55; cellular pActivity 8.05
- KDM4E (lysine demethylase 4E): biochemical pActivity 4.55
- HPGD (15-hydroxyprostaglandin dehydrogenase): biochemical pActivity 4.65
- P2RY2 (purinergic receptor P2Y2): biochemical pActivity 9.51
- PTPN11 (protein tyrosine phosphatase non-receptor type 11): biochemical pActivity 4.25
- ADORA3 (adenosine A3 receptor): antagonist; biochemical pActivity 7.2; cellular pActivity 6.96
- ADORA2B (adenosine A2b receptor): biochemical pActivity 7.31
- HSD17B10 (hydroxysteroid 17-beta dehydrogenase 10): biochemical pActivity 4.5
